Organism: Gallus gallus
Source: Gene Ontology annotations
Aspect: biological process
Evidence codes: IBA biological aspect of ancestor; IEA electronic annotation; IMP mutant phenotype; ISA sequence alignment; ISS sequence or structural similarity

Genes annotated directly (4):
- WNT11 (Wnt family member 11): involved in, IMP (occurs in dermomyotome) PMID:24671096
- TGFB2 (transforming growth factor beta 2): involved in, ISS; IEA; ISA PMID:10401723
- AKNA (AT-hook transcription factor): involved in, IBA
- LOXL2 (lysyl oxidase like 2): involved in, IEA; ISS

Genes annotated directly: involved in, IEA (13):
SLC39A6, SLC39A10, HIF1A, MSX1, FGFR1, DDX17, BMP2, NOG, EPB41L5, NOTCH1, DLG5, DDX5, A0A8V1A1Q0

Further genes annotated to more specific terms (24):
- ATVR1 (serine/threonine-protein kinase receptor)
- BVES (blood vessel epicardial substance)
- CCNB1 (cyclin B1)
- CDH5 (cadherin 5)
- CHRD (chordin)
- EOMES (eomesodermin)
- FGF1 (fibroblast growth factor 1)
- FGF2 (fibroblast growth factor 2)
- GSC (goosecoid homeobox)
- HAS2 (hyaluronan synthase 2)
- HEYL (hes related family bHLH transcription factor with YRPW motif like)
- KBTBD8 (kelch repeat and BTB domain containing 8)
- LRP6 (LDL receptor related protein 6)
- NOLC1 (nucleolar and coiled-body phosphoprotein 1)
- OLFM1 (olfactomedin 1)
- PDCD6 (programmed cell death 6)
- PEF1 (penta-EF-hand domain containing 1)
- RBPJ (recombination signal binding protein for immunoglobulin kappa J region)
- SOX9 (SRY-box 9)
- TASOR (transcription activation suppressor)
- TBX3 (T-box transcription factor 3)
- TGFB3 (transforming growth factor beta 3)
- TGFBR2 (transforming growth factor beta receptor 2)
- VEGFA (vascular endothelial growth factor A)

GO term: epithelial to mesenchymal transition
A transition where an epithelial cell loses apical/basolateral polarity, severs intercellular adhesive junctions, degrades basement membrane components and becomes a migratory mesenchymal cell.
Identifier: GO:0001837
Synonyms: EMT; epithelial-mesenchymal transition; mesenchymal cell differentiation from epithelial cell
Parent terms: is a mesenchymal cell differentiation
Child terms with annotated genes: epicardial cell to mesenchymal cell transition (4); neural crest formation (8); cardiac epithelial to mesenchymal transition (14); mesodermal to mesenchymal transition involved in gastrulation (2)
